MCPH1-AS1
Homo sapiens, Enrichr library lncHUB lncRNA Co-Expression

Set type: genes whose expression correlates most with the named gene across public RNA-seq samples
Resource: https://amp.pharm.mssm.edu/lnchub/

Genes (100):
ADA, AGPAT5, APBB1IP, ARHGAP33, ARHGEF6, ARL5C, ARPP21, ARRDC5, C20orf203, CARD8, CARF, CARMIL2, CBFA2T3, CBL, CCDC62, CCDC88A, CD1B, CD38, CELF2, CEP128, CERKL, CHMP7, CLN8, DGLUCY, DNAJC18,
ERICH1, EXOG, FAM184B, FAM186B, FAM193A, FAM216A, FAM228B, FAM78A, GAB3, GPATCH11, GPR75, GRIK5, HMBOX1, ICA1L, IKZF1, KPNA5, KRABD2, LINGO3, LRRC37B, LYRM7, MAPRE2, MCPH1, MPHOSPH9, MSI2, MTMR9,
NPIPB9, NUTM2B, NUTM2G, PGBD4, PIKFYVE, PPP1R3E, PPP5D1P, PRKCB, PSIP1, PTCRA, PTPN7, PVRIG, RASGRP2, RCSD1, RFXAP, RNASEH2B, SATB1, SCAI, SEC31B, SEPTIN6, SMIM8, SPN, SSBP2, SUGP2, TAS2R10,
TCEANC2, TESPA1, TFDP2, TMIGD2, TNKS, TSSK4, TTC24, TUBGCP4, USP20, VN1R1, ZNF154, ZNF177, ZNF221, ZNF333, ZNF346, ZNF382, ZNF439, ZNF445, ZNF491, ZNF559-ZNF177, ZNF596, ZNF660, ZNF671, ZNF70, ZNF708
